Organism: Homo sapiens
Source: miEAA, GO Annotations indirect mature

microRNAs (15):
- hsa-miR-3187-3p
- hsa-miR-4781-3p
- hsa-miR-4701-5p
- hsa-miR-6856-5p
- hsa-miR-6758-5p
- hsa-miR-671-5p
- hsa-miR-4435
- hsa-miR-769-5p
- hsa-miR-6732-5p
- hsa-miR-588
- hsa-miR-193b-5p
- hsa-miR-4716-5p
- hsa-miR-548s
- hsa-miR-197-3p
- hsa-miR-615-3p

microRNA set: glycosylceramide catabolic process (GO:0046477)
